# Pterygium

Organism: Homo sapiens
Source: Enrichr library Jensen DISEASES
Set type: genes associated with a disease
Resource: http://diseases.jensenlab.org/

Genes (13):
- RIPK4 (receptor interacting serine/threonine kinase 4)
- PAGE5 (PAGE family member 5)
- NECTIN1 (nectin cell adhesion molecule 1)
- CHRND (cholinergic receptor nicotinic delta subunit)
- CHRNG (cholinergic receptor nicotinic gamma subunit)
- MYH3 (myosin heavy chain 3)
- CHRNB1 (cholinergic receptor nicotinic beta 1 subunit)
- SATB2 (SATB homeobox 2)
- FKBP10 (FKBP prolyl isomerase 10)
- CHRNE (cholinergic receptor nicotinic epsilon subunit)
- CRYAA (crystallin alpha A)
- TBX22 (T-box transcription factor 22)
- IRF6 (interferon regulatory factor 6)
